Gene set: tumorstromal
Species: Homo sapiens
Database: Harmonizome dataset GeneRIF Biological Term Annotations
Set type: biological term
Association: gene-biological term associations from literature-supported statements describing functions of genes
Measurement: association by literature curation

Genes (9):
- AGER (advanced glycosylation end-product specific receptor)
- BSG (basigin (Ok blood group))
- CTSB (cathepsin B)
- HGF (hepatocyte growth factor)
- MET (MET proto-oncogene, receptor tyrosine kinase)
- PDGFRB (platelet derived growth factor receptor beta)
- S100A8 (S100 calcium binding protein A8)
- S100A9 (S100 calcium binding protein A9)
- TP53 (tumor protein p53)
